TSEN2 (Homo sapiens): relations recorded in curated interaction databases

TSEN2 interacts with ADAM7 (BioGRID) [PMID 33961781]; AKT3 (BioGRID) [PMID 33961781]; ARL11 (BioGRID) [PMID 33961781]; ARL4C (BioGRID) [PMID 33961781]; BAG6 (IntAct/BioGRID) [PMID 26496610]; CADPS (BioGRID) [PMID 32296183]; CCL22 (BioGRID) [PMID 33961781]; CDHR4 (BioGRID) [PMID 33961781]; CFH (BioGRID) [PMID 34943047]; CIB2 (BioGRID) [PMID 33961781]; CLP1 (IntAct/BioGRID) [PMID 15109492, 28514442, 33961781]; CLPB (BioGRID) [PMID 26186194]; CTAG2 (IntAct/BioGRID) [PMID 32296183]; GABPB2 (IntAct/BioGRID) [PMID 32296183]; GREB1L (IntAct/BioGRID) [PMID 28514442, 33961781]; GRIN2C (BioGRID) [PMID 33961781]; HNRNPL (BioGRID) [PMID 28611215]; ICAM4 (BioGRID) [PMID 33961781]; MELTF (BioGRID) [PMID 33961781]; NUBP2 (BioGRID) [PMID 33961781]; PHETA1 (BioGRID) [PMID 33961781]; PLEKHA4 (BioGRID) [PMID 31091453]; POLD1 (BioGRID) [PMID 22863883]; POLD3 (BioGRID) [PMID 22863883]; PRELP (BioGRID) [PMID 26186194].
TSEN2 interacts with PRKN (BioGRID) [PMID 35256949, 35509820]; PRPF39 (BioGRID) [PMID 22863883]; RAP1B (IntAct/BioGRID) [PMID 26496610]; RTBDN (IntAct/BioGRID) [PMID 26186194, 28514442, 33961781]; SFSWAP (IntAct/BioGRID) [PMID 28514442]; SNX21 (BioGRID) [PMID 33961781]; SORT1 (IntAct/BioGRID) [PMID 26496610]; SSB (BioGRID) [PMID 35271311]; TAX1BP1 (IntAct/BioGRID) [PMID 32296183]; TBC1D2 (BioGRID) [PMID 22863883]; TBC1D4 (BioGRID) [PMID 22863883]; TEPSIN (IntAct/BioGRID) [PMID 32296183]; THUMPD3 (BioGRID) [PMID 33961781]; TIMM50 (BioGRID) [PMID 33961781]; TMED8 (IntAct/BioGRID) [PMID 28514442, 33961781]; TOX2 (BioGRID) [PMID 33961781]; TRIM25 (BioGRID) [PMID 29117863]; TRIP10 (BioGRID) [PMID 22863883]; TSEN15 (IntAct/BioGRID) [PMID 15109492, 28514442, 33961781]; TSEN34 (IntAct/BioGRID) [PMID 15109492, 28514442, 33961781]; TSEN54 (IntAct/BioGRID) [PMID 15109492, 25416956, 28514442, 32296183, 33961781]; TUBB2B (BioGRID) [PMID 26186194, 33961781]; USP8 (BioGRID) [PMID 22863883]; VPS18 (IntAct/BioGRID) [PMID 26496610]; XPC (IntAct/BioGRID) [PMID 28514442].
TSEN2 interacts with ZNRF1 (IntAct/BioGRID) [PMID 26186194, 28514442]; ZXDB (BioGRID) [PMID 33961781].
TSEN2 is in a complex with CLP1 (IntAct/CORUM) [PMID 14681455, 15109492, 17495927, 24766809, 34584079]; TSEN15 (IntAct/CORUM) [PMID 14681455, 15109492, 17495927, 24766809, 34584079]; TSEN34 (IntAct/CORUM) [PMID 14681455, 15109492, 17495927, 24766809, 34584079]; TSEN54 (IntAct/CORUM) [PMID 14681455, 15109492, 17495927, 24766809, 34584079].